Phenotype: abnormal growth cone morphology
Species: Xenopus laevis
Database: Xenbase phenotype annotations
Description: Any unspecified morphological anomaly of the growth cone, such as, for example, abnormal shape or colour.
Identifier: XPO:0102281
Synonyms: abnormal morphology of growth cone

Genes whose perturbation gives this phenotype (1):
- cyfip2.S (cytoplasmic FMR1 interacting protein 2 S homeolog): morpholino injection PMID:29518358
